Phenotype: sensitive to benomyl
Species: Schizosaccharomyces pombe
Database: PomBase single-locus phenotype annotations
Description: A phenotype observed in the vegetative growth phase of the life cycle in which cells show increased sensitivity to benomyl. Cells stop growing (and may die) at a concentration of benomyl that allows wild type cells to grow.
Identifier: FYPO:0000094
Synonyms: hypersensitive to benomyl; sensitive to benomyl during vegetative growth; sensitive to methyl [1-(butylcarbamoyl)-1H-benzimidazol-2-yl]carbamate
Parent terms: is a increased sensitivity to chemical during vegetative growth

Genes whose perturbation gives this phenotype (39):
- mto1 (gamma tubulin complex linker Mto1): mto1delta (deletion, cell growth assay) PMID:15004232
- sol1 (SWI/SNF complex subunit Sol1): sol1delta (deletion, cell growth assay) PMID:18622392
- rsc4 (RSC complex bromodomain subunit Rsc4): rsc4delta (deletion, cell growth assay) PMID:18622392
- SPOM_SPBC19C7.11 (ClC chloride channel): SPBC19C7.11delta (deletion, cell growth assay) PMID:27168121
- och1 (Golgi alpha-1,6-mannosyltransferase Och1): och1delta (deletion, cell growth assay) PMID:27168121
- mns1 (mannosyl-oligosaccharide 1,2-alpha-mannosidase): mns1delta (deletion, cell growth assay) PMID:27168121
- iec1 (Ino80 complex subunit Iec1): iec1delta (deletion, cell growth assay) PMID:19933844
- ctf18 (Ctf18 RFC-like complex subunit Ctf18): ctf18delta (deletion, cell growth assay) PMID:16040599
- rga4 (Rho-type GTPase-activating protein Rga4): rga4delta (deletion, cell growth assay) PMID:27168121
- mad2 (mitotic spindle checkpoint protein Mad2): mad2delta (deletion, cell growth assay) PMID:22281223
- bub1 (protein kinase Bub1): bub1delta (deletion, cell growth assay) PMID:22281223
- hhp1 (serine/threonine protein kinase (CK1 family) Hhp1): hhp1::ura4+(nt544) (disruption, Null, cell growth assay) PMID:8026462
- pkd2 (plasma membrane TRP-like calcium ion channel Pkd2): pkd2+ (wild_type, Knockdown, cell growth assay) PMID:15537393
- snf5 (SWI/SNF complex subunit Snf5): snf5delta (deletion, cell growth assay) PMID:18622392
- pck2 (protein kinase C Pck2): pck2delta (deletion, cell growth assay) PMID:27168121
- chp2 (heterochromatin (HP1) family chromodomain protein Chp2): chp2delta (deletion, cell growth assay) PMID:27168121
- fim1 (fimbrin): fim1delta (deletion, cell growth assay) PMID:27168121
- SPOM_SPBC19C7.04C (uncharacterized protein): gsr1delta (deletion, cell growth assay) PMID:27168121
- mad3 (mitotic spindle checkpoint protein Mad3): mad3delta (deletion, cell growth assay) PMID:26882497
- omh6 (alpha-1,2-mannosyltransferase Omh6): omh6delta (deletion, cell growth assay) PMID:27168121
- arp42 (SWI/SNF and RSC complex subunit Arp42): arp42delta (deletion, cell growth assay) PMID:18622392
- fet4 (iron/zinc ion transporter): fet4delta (deletion, cell growth assay) PMID:27168121
- alg3 (dolichol-P-Man-dependent alpha(1-3) mannosyltransferase Alg3): alg3delta (deletion, cell growth assay) PMID:27168121
- snf22 (SWI/SNF ATP-dependent chromatin remodeler Snf22): snf22delta (deletion, cell growth assay) PMID:18622392
- tfg3 (TFIID, TFIIF, Ino80, SWI/SNF, and NuA4 complex YEATS family subunit Tfg3): tfg3delta (deletion, cell growth assay) PMID:18622392
- pkl1 (kinesin-14 family minus-end directed microtubule motor Pkl1): pkl1delta (deletion, cell growth assay) PMID:8898367
- par1 (serine/threonine protein phosphatase PP2A regulatory subunit B-56 Par1): par1delta (deletion, cell growth assay) PMID:11380623
- git7 (co-chaperone Git7): git7-235 (amino_acid_mutation, Not assayed or wild type, cell growth assay) PMID:12456004; git7-27 (amino_acid_mutation, Not assayed or wild type, cell growth assay) PMID:12456004; git7-93 (amino_acid_insertion, Not assayed or wild type, cell growth assay) PMID:12456004; 1 more
- ctf8 (DNA replication factor C complex subunit Ctf8): ctf8delta (deletion, cell growth assay) PMID:16040599
- rsc1 (RSC complex bromodomain subunit Rsc1): rsc1delta (deletion, cell growth assay) PMID:18622392
- mal2 (kinetochore protein mal2): mal2-1 (amino_acid_mutation, Not assayed or wild type, cell growth assay) PMID:8887647
- rng10 (protein Rng10): rng10delta (deletion, cell growth assay) PMID:27168121
- arp9 (SWI/SNF and RSC complex subunit Arp9): arp9delta (deletion, cell growth assay) PMID:18622392
- spc7 (outer kinetochore KNL network protein, KNL-1 family member, blinkin, Spc7): spc7-3A (amino_acid_mutation, Not assayed or wild type, cell growth assay) PMID:21712547; spc7-3D (amino_acid_mutation, Not assayed or wild type, cell growth assay) PMID:21712547
- dcc1 (Ctf18 RFC-like complex subunit Dcc1): dcc1delta (deletion, cell growth assay) PMID:16040599
- mph1 (dual-specificity protein kinase Mph1): mph1delta (deletion, cell growth assay) PMID:22281223; mph1-kd (amino_acid_mutation, Not assayed or wild type, cell growth assay) PMID:22281223; mph1-deltaK (partial_nucleotide_deletion, Not assayed or wild type, cell growth assay) PMID:22281223
- hhp2 (serine/threonine protein kinase (CK1 family) Hhp2): hhp2::m-TN3-LEU2 (disruption, Null, cell growth assay) PMID:8026462
- ecl2 (protein Ecl2): ecl2delta (deletion, cell growth assay) PMID:27168121
- ubp15 (ubiquitin hydrolase Ubp15): ubp15delta (deletion, cell growth assay) PMID:27168121
